# vulva cancer

Organism: Drosophila melanogaster
Source: Alliance of Genome Resources disease annotations
Evidence codes: IEA electronic annotation

A female reproductive organ cancer that is located in the vulva.

Associated genes (2):
- Akt (Akt kinase): marker via orthology, IEA based on AKT1 (Hsa)
- Nos (Nitric oxide synthase): implicated via orthology, IEA based on NOS3 (Hsa)

Further genes annotated to more specific terms (3):
- twe (twine)
- stg (string)
- 14-3-3zeta (14-3-3zeta)

Identifier: DOID:1245
Synonyms: cancer of the vulva; cancer of vulva; Ca vulva; malignant neoplasm of vulva; malignant tumor of vulva; malignant vulvar tumor
Parent terms: is a female reproductive organ cancer; is a Vulvar Neoplasms
Child terms with annotated genes: vulva carcinoma (3)
